Organism: Mus musculus
Source: miEAA, GO Annotations indirect mature

microRNAs (63):
- mmu-miR-1187
- mmu-miR-495-3p
- mmu-miR-297c-5p
- mmu-miR-1896
- mmu-miR-3471
- mmu-miR-466o-3p
- mmu-miR-5135
- mmu-miR-466k
- mmu-miR-466i-5p
- mmu-miR-129-1-3p
- mmu-miR-425-5p
- mmu-miR-466p-5p
- mmu-miR-511-3p
- mmu-miR-297b-5p
- mmu-miR-381-3p
- mmu-miR-7b-5p
- mmu-miR-1192
- mmu-miR-466e-3p
- mmu-miR-23a-5p
- mmu-miR-539-5p
- mmu-miR-674-5p
- mmu-miR-129-5p
- mmu-miR-181b-5p
- mmu-miR-297b-3p
- mmu-miR-223-3p
- mmu-miR-434-3p
- mmu-miR-3082-5p
- mmu-miR-466d-5p
- mmu-miR-466l-5p
- mmu-miR-466m-3p
- mmu-miR-1895
- mmu-miR-758-3p
- mmu-miR-3097-3p
- mmu-miR-1198-5p
- mmu-miR-290a-5p
- mmu-miR-10a-5p
- mmu-miR-544-5p
- mmu-miR-297a-5p
- mmu-miR-1b-5p
- mmu-miR-466p-3p
- mmu-miR-509-5p
- mmu-miR-466d-3p
- mmu-miR-717
- mmu-miR-706
- mmu-miR-503-5p
- mmu-miR-539-3p
- mmu-miR-24-3p
- mmu-miR-3095-5p
- mmu-miR-292a-5p
- mmu-miR-339-5p
- mmu-miR-466b-3p
- mmu-miR-136-5p
- mmu-miR-5119
- mmu-miR-466a-5p
- mmu-miR-3473d
- mmu-miR-129-2-3p
- mmu-miR-10b-5p
- mmu-miR-466c-3p
- mmu-miR-362-5p
- mmu-miR-466a-3p
- mmu-miR-467g
- mmu-miR-466e-5p
- mmu-miR-133a-3p

microRNA set: cysteine-type endopeptidase activity involved in apoptotic process (GO:0097153)
